# WD40-repeat domain binding

Organism: Caenorhabditis elegans
Source: Gene Ontology annotations
Aspect: molecular function
Evidence codes: IPI physical interaction

Binding to a WD40 repeat domain of a protein. The WD40 repeat is a short structural motif of approximately 40 amino acids, often terminating in a tryptophan-aspartic acid (W-D) dipeptide. Several of these repeats are combined to form a type of protein domain called the WD domain.

Genes annotated directly (1):
- sao-1 (GYF domain-containing protein;Suppressor of aph-1): enables, IPI with sel-10 PMID:22209900

Identifier: GO:0071987
Synonyms: beta-transducin repeat domain binding; WD domain binding
Parent terms: is a protein domain specific binding
